Gene set: PMC9538974-JCB 202111137 TableS3.xlsx-AD16 EX527 Down Genes GO BP-Unnamed 58
Species: Homo sapiens
Database: Enrichr library Rummagene signatures
Study: PMC9538974
Set type: gene sets mined from supplementary tables of open-access papers
Resource: https://rummagene.com/

Labelled down (19):
ACAD8 PPARGC1B RBP4 CASP8 SMOC1 ANGPT2 CLU LOX HMOX1 RETSAT VCAM1 WFDC1 ID1 PSMB3 ZNF703 AQP3 PTN PRDX3 MMP7
